TBX6 (T-box transcription factor 6)
Homo sapiens, ChEA3 tissue library, brain

Content: genes co-expressed with the factor in samples of this tissue

Co-expressed genes (300):
IGKV2D-38, GS1-383H3.6, HSPA8P13, CTD-2014N11.2, RP11-136I13.2, IL31, CTC-250P20.1, AC006483.5, FGFR1OP2P1, ADIPOR1P2, ACKR2, RP11-15G8.1, TMEM236, NHERF4, CCDC163, RHD, TM4SF20, KCNJ5, TRA2A, IKZF3, CYCSP11, PDE6A, CCDC38, CTD-2192J16.17, NCMAP,
MOGAT3, SPN, PGBD4, RP11-229P13.2, GGT6, IZUMO2, SPIB, SKIDA1, AMD1P4, RPS23P5, ZNF738, KCNK6, USHBP1, RP11-361M4.1, TCF23, PTBP2, ZNF554, RP11-492D6.3, CNOT9, F2RL3, MTCO1P17, SHISAL2A, PRRG4, DAPK2, HCAR1,
CHP2, ZNF286B, C6orf132, PEAK3, LYL1, PKD1L2, ZNF486, ZNF556, CYP2B7P, PRAMEF31P, FCAR, TRIM73, TNFRSF9, MARVELD3, PTGIR, SLFN12L, CASP14, RP11-307A17.2, STMND1, SLIRP-OT1, RP11-515E23.1, IARS2P1, DENND2C, PARD6B, SRSF10,
SCIN, CA6, CFAP107, ZBTB8B, NMNAT1, HMGB1P39, MS4A10, NIBAN3, CTCFL, MEIOC, TMEM138, TMSB15A, HSP90AB7P, GCNT3, FCRL2, PNPLA1, OLA1P3, C2orf81, ZC3H12D, IL12RB1, TRIM72, MDS2, CCDC200, CTD-2206N4.4, RP11-286N22.8,
NOTO, CCDC62, CRX, TFAP2C, HAMP, SIGLEC10, RP11-507M3.1, HSD17B2, CASP10, PIGR, TRAPPC2, LRRC57, CARD6, ZNF286A, CD3G, CDKL1, POTEH, AL365202.1, RNF125, ORC6, ZNF793, BTBD19, SLC25A45, PAN3, ASZ1,
RP5-1000K24.2, DFFA, ZNF969P, TMPRSS13, DNAJB7, MTND4P30, POU2F3, SLC5A1, TNFSF14, CEP152, ZNF326, CTC-359D24.3, NUGGC, OTUD6A, AL354828.1, LSM12, SLC5A5, SENP5, LILRA2, FANCD2, SLC15A1, AICDA, FER1L5, NPFFR1, LRTM1,
FFAR2, ADGRE2, TMEM154, DFFB, RP11-153I24.5, TSPAN10, ACSM2B, ZBTB3, CCR4, AP003068.18, DBF4B, LYRM4, SAG, ADH4, TLCD2, GFI1B, SDR42E1, KLK11, ACSM2A, SACK1F, SLC30A2, RP11-428G5.7, MRPS17P1, KIR3DX1, ANKRD10,
ZNF774, KCP, SLC25A37, ZNF101, IYD, KCNA7, ZNF430, GTF2IP7, LY9, LRRC25, CYP1A2, GLYATL1, CNR2, RP11-44F14.1, GALR1, XPNPEP3, ZNF506, TPTE2P6, BSND, CLN3, CHRNB4, AP005901.1, TNIP3, SCIMP, FBXO48,
RP11-74M13.4, BEND2, CATSPERB, CCL28, CLEC17A, SLC9A4, C5AR2, AASS, CA5A, ARID2, MTO1, SALL4, RPL21, KLRK1, ESR2, TAF8, MRLN, MARK2P11, ZNF713, CENPK, RP11-44D5.1, CSTL1, NUDT19, LRRC74B, ST8SIA6,
MR1, CLCN3P1, NLRP11, CLEC4C, UNC13D, RP11-244E17.1, KLHL6, STRN3, NANOG, DRC12, RP11-986E7.2, CATSPERG, LAT, NECTIN4, RP1-217P22.2, ATP8B3, PDE4C, TLR10, ZNF835, MCOLN3, DMBT1L1, ZNF233, CTSLP2, GABPB2, LDLRAD1,
KLC3, AC016712.1, CHD7, RP11-646I6.3, CTC-281F24.3, VRK3, EXOSC8, SEC14L6, HPSE, CABP4, AC156455.2, SMPD4P2, MLANA, AC110926.4, RP13-198D9.4, KCTD19, MDM4, RP11-613M5.2, ZNF227, RNF223, NLRP12, CCDC150, C16orf54, ANXA13, CATIP,
TRIM5, EIF3EP2, ZNF431, RP11-757G14.3, FAM117B, IGDCC4, OCLN, CEP95, CNKSR3, AP006285.1, AP006285.2, C14orf39, ZNF665, MLLT3, AP1S3, TOR1AIP2, DELEC1, ZNF568, CYP4F8, ODAPH, SLC23A3, MARCKSL1P2, RP11-386I23.1, GPR157, CLNK
